Set: cytosolic part (GO:0044445)
Species: Saccharomyces cerevisiae
Database: YeastEnrichr library GO Cellular Component 2018
Set type: genes annotated to a Gene Ontology cellular component

Genes (203):
ANB1, ARD1, ARX1, ASC1, BUD27, CCT2, CCT3, CCT4, CCT5, CCT6, CCT7, CCT8, CDC48, CIC1, FUN12, GCN1, GCN2, GCN20, HEF3, HSP42, JJJ1, LSG1, MAP1, MRPL38, MRPL7,
MRPS17, MRPS5, MRPS8, NAT1, NAT5, NHP2, NMD3, PAT1, PFK1, PFK2, PLM2, REH1, REI1, RLI1, RLP24, RLP7, RPL10, RPL11A, RPL11B, RPL12A, RPL12B, RPL13A, RPL13B, RPL14A, RPL14B,
RPL15A, RPL15B, RPL16A, RPL16B, RPL17A, RPL17B, RPL18A, RPL18B, RPL19A, RPL19B, RPL1A, RPL1B, RPL20A, RPL20B, RPL21A, RPL21B, RPL22A, RPL22B, RPL23A, RPL23B, RPL24A, RPL24B, RPL25, RPL26A, RPL26B,
RPL27A, RPL27B, RPL28, RPL29, RPL2A, RPL2B, RPL3, RPL30, RPL31A, RPL31B, RPL32, RPL33A, RPL33B, RPL34A, RPL34B, RPL35A, RPL35B, RPL36A, RPL36B, RPL37A, RPL37B, RPL38, RPL39, RPL40A, RPL40B,
RPL41A, RPL41B, RPL42A, RPL42B, RPL43A, RPL43B, RPL4A, RPL4B, RPL5, RPL6A, RPL6B, RPL7A, RPL7B, RPL8A, RPL8B, RPL9A, RPL9B, RPP0, RPP1A, RPP1B, RPP2A, RPP2B, RPS0A, RPS0B, RPS10A,
RPS10B, RPS11A, RPS11B, RPS12, RPS13, RPS14A, RPS14B, RPS15, RPS16A, RPS16B, RPS17A, RPS17B, RPS18A, RPS18B, RPS19A, RPS19B, RPS1A, RPS1B, RPS2, RPS20, RPS21A, RPS21B, RPS22A, RPS22B, RPS23A,
RPS23B, RPS24A, RPS24B, RPS25A, RPS25B, RPS26A, RPS26B, RPS27A, RPS27B, RPS28A, RPS28B, RPS29A, RPS29B, RPS3, RPS30A, RPS30B, RPS31, RPS4A, RPS4B, RPS5, RPS6A, RPS6B, RPS7A, RPS7B, RPS8A,
RPS8B, RPS9A, RPS9B, RPT1, RPT2, RPT3, RPT4, RPT5, RPT6, RQC1, RRP14, RSM18, RSM19, SIS1, SNL1, SNU13, SQT1, SSA1, SSA2, TCP1, TIF3, TIF5, TMA20, TMA64, TOS4,
UTP30, YEF3, YGR054W
